regulation of microtubule depolymerization (GO:0031114)
Caenorhabditis elegans, WormEnrichr library GO Biological Process AutoRIF

Set type: genes linked to the term through PubMed papers that mention both

Genes (15):
unc-43, gpr-1, nsy-1, spd-5, air-1, gpa-16, gpr-2, spd-2, klp-7, tir-1, zyg-9, tpxl-1, goa-1, zyg-8, tac-1
